Relations of Homo sapiens TGIF2-RAB5IF in curated interaction databases, through Pathway Commons

TGIF2-RAB5IF interacts with HNRNPH1 (BioGRID) [PMID 26760575]; NXF1 (BioGRID) [PMID 22658674]; TRIM25 (BioGRID) [PMID 29117863].